Organism: Danio rerio
Source: Alliance of Genome Resources disease annotations
Evidence codes: IEA electronic annotation

Associated genes (2):
- pnpla6 (patatin-like phospholipase domain containing 6): implicated via orthology, IEA based on PNPLA6 (Hsa), sws (Dme)
- pnpla7b (patatin-like phospholipase domain containing 7b): implicated via orthology, IEA based on sws (Dme)

Disease: Boucher-Neuhauser syndrome
A syndrome characterized by spinocerebellar ataxia, hypogonadotropic hypogonadism, and chorioretinal dystrophy that has material basis in homozygous or compound heterozygous mutation in PNPLA6 on 19p13.2.
Identifier: DOID:0111265
Synonyms: ataxia-hypogonadism-choroidal dystrophy syndrome; BNHS; chorioretinal dystrophy, spinocerebellar ataxia, and hypogonadotropic hypogonadism
Parent terms: is a autosomal recessive disease; is a hypogonadism; is a syndrome; is a fundus dystrophy; is a Spinocerebellar Ataxias
